NONHSAG022947
Homo sapiens, miEAA, NPInter mature

microRNAs (2):
- hsa-miR-876-5p
- hsa-miR-665
